positive regulation of mating projection assembly
Schizosaccharomyces pombe, Gene Ontology annotations

Any process that activates or increases the frequency, rate or extent of mating projection assembly.

Identifier: GO:1902917
Synonyms: up regulation of mating projection assembly; up-regulation of mating projection assembly; upregulation of mating projection assembly
Parent terms: is a regulation of mating projection assembly; is a positive regulation of developmental process; is a positive regulation of plasma membrane bounded cell projection assembly; part of positive regulation of conjugation with cellular fusion
Regulates: positively regulates mating projection formation
Aspect: biological process
Evidence codes: EXP inferred from experiment; IMP mutant phenotype

Genes annotated directly (5):
- cdc42 (Rho family GTPase Cdc42): involved in, EXP PMID:23200991; IMP PMID:24147005; IMP PMID:7923372
- gap1 (GTPase-activating protein Gap1): involved in, IMP PMID:24147005; IMP PMID:29453312
- ras1 (GTPase Ras1): involved in, IMP PMID:24147005; EXP PMID:29453312; IMP PMID:7923372
- scd1 (RhoGEF Scd1): involved in, EXP PMID:24147005; IMP PMID:7923372
- scd2 (Cdc42 GTPase complex scaffold subunit Scd2): involved in, IMP PMID:7923372
